Gene list: sphingoid biosynthetic process
Species: Homo sapiens
Database: Harmonizome dataset GO Biological Process Annotations 2015
Description: The chemical reactions and pathways resulting in the formation of sphingoids, any of a class of compounds comprising sphinganine and its homologues and stereoisomers, and derivatives of these compounds. (Gene Ontology, GO_0046520)
Link: http://amigo.geneontology.org/amigo/term/GO:0046520
Set type: biological process

Genes (7):
- ACER1 (alkaline ceramidase 1)
- ACER2 (alkaline ceramidase 2)
- ACER3 (alkaline ceramidase 3)
- GBA1 (glucosylceramidase beta 1)
- SPTLC1 (serine palmitoyltransferase long chain base subunit 1)
- SPTLC2 (serine palmitoyltransferase long chain base subunit 2)
- SPTLC3 (serine palmitoyltransferase long chain base subunit 3)
